# response to UV

Organism: Sus scrofa
Source: Gene Ontology annotations
Aspect: biological process
Evidence codes: IBA biological aspect of ancestor; IEA electronic annotation

Any process that results in a change in state or activity of a cell or an organism (in terms of movement, secretion, enzyme production, gene expression, etc.) as a result of an ultraviolet radiation (UV light) stimulus. Ultraviolet radiation is electromagnetic radiation with a wavelength in the range of 10 to 380 nanometers.

Genes annotated directly (2):
- UVSSA (UV stimulated scaffold protein A): involved in, IEA; IBA
- DDB2 (damage specific DNA binding protein 2): involved in, IBA; IEA

Genes annotated directly: involved in, IEA (20):
BRSK1, CASP9, CCAR2, CDKN2D, DTL, ELANE, ERCC4, ERCC5, ERCC8, MAP2K7, MEN1, PRKAA1, SIRT6, SPRTN, TP53I13, TRIM32, UBE2A, UBE4B, USP1, ZRANB3

Further genes annotated to more specific terms (59):
ALDH3A1, MAP3K4, CDKN1A, XPA, MAPK13, ACTR5, RPL26, MAPK14, ERCC1, DSG1, ATR, HYAL1, CAT, STK11, PARP1, ZBTB1, METTL3, TIMP1, HYAL2, MMP2, SDE2, EIF2S1, MMP1, AQP1, WRN,
OPN1SW, RHNO1, RHBDD1, GDF1, BAK1, CUL4A, INO80, MAP3K20, POLD3, H2AC25, POLH, IL12A, TMEM161A, CUL4B, DCUN1D3, NPM1, OPN5, POLK, MC1R, NEDD4, MMP3, IL12B, PPID, RELA, COPS9,
XPC, AURKB, MMP9, N4BP1, CCND1, SMPD1, BCL3, MYC, RBX1

Identifier: GO:0009411
Synonyms: response to ultraviolet light stimulus; response to ultraviolet radiation stimulus; response to UV light stimulus; response to UV radiation stimulus
Parent terms: is a response to light stimulus
Child terms with annotated genes: detection of UV (1); UV protection (3); response to UV-B (10); response to UV-C (5); cellular response to UV (51); response to UV-A (9)
